KLF11 (KLF transcription factor 11) (part 4 of 5)
Homo sapiens, GTRD 20.06

Method: at least one ChIP-seq meta-cluster of the factor in the promoter, -1000 to +100 bp from the transcription start site

Bound genes, continued:
MIR7-3, MIR7-3HG, MIR760, MIR762, MIR762HG, MIR7845, MIR9-1HG, MIR9-3HG, MIR933, MIRLET7I, MIRLET7IHG, MIS12, MIS18A, MIS18BP1, MISFA, MISO1, MISP3, MITD1, MITF, MIX23, MKI67, MKKS, MKLN1, MKLN1-AS, MKNK1,
MKNK2, MKRN1, MKRN2, MLC1, MLEC, MLF1, MLF1-DT, MLF2, MLH1, MLH3, MLLT1, MLLT3, MLPH, MLST8, MLXIP, MLXIPL, MLYCD, MMAB, MMACHC, MMADHC, MME, MMGT1, MMP11, MMP14, MMP15,
MMP16, MMP19, MMP2, MMP24OS, MMP28, MMRN1, MMRN2, MMS19, MMS22L, MMUT, MN1, MNAT1, MND1, MNMIP1, MNS1, MNT, MOAP1, MOB1A, MOB1B, MOB3A, MOB3C, MOB4, MOCOS, MOCS1, MOCS2,
MOCS2-DT, MOCS3, MOGAT1, MOGS, MOK, MON1A, MON1B, MON2, MORC2, MORC3, MORC4, MORF4L1, MORF4L2, MORN1, MORN2, MORN3, MORN4, MORN5, MOSMO, MOSPD1, MOSPD2, MOSPD3, MPC1, MPC2, MPDU1,
MPDU1-AS1, MPDZ, MPG, MPHOSPH10, MPHOSPH6, MPHOSPH8, MPHOSPH9, MPLKIP, MPND, MPP1, MPP2, MPP3, MPPE1, MPRIP, MPST, MPV17, MPV17L2, MPZL1, MRAP, MRAS, MRC2, MRE11, MRFAP1, MRFAP1L2, MRGPRF-AS1,
MRGPRG-AS1, MRI1, MRM1, MRM2, MRM3, MRNIP, MRNIP-DT, MRO, MROH1, MROH6, MROH8, MRPL1, MRPL10, MRPL11, MRPL13, MRPL15, MRPL16, MRPL17, MRPL18, MRPL19, MRPL2, MRPL20, MRPL20-AS1, MRPL21, MRPL24,
MRPL27, MRPL28, MRPL3, MRPL30, MRPL32, MRPL33, MRPL34, MRPL35, MRPL36, MRPL37, MRPL38, MRPL39, MRPL4, MRPL40, MRPL41, MRPL42, MRPL43, MRPL44, MRPL45, MRPL46, MRPL47, MRPL49, MRPL50, MRPL51, MRPL52,
MRPL53, MRPL54, MRPL55, MRPL57, MRPL58, MRPL9, MRPS10, MRPS11, MRPS12, MRPS14, MRPS15, MRPS16, MRPS17, MRPS18A, MRPS18B, MRPS18C, MRPS22, MRPS23, MRPS24, MRPS25, MRPS26, MRPS27, MRPS28, MRPS30, MRPS30-DT,
MRPS31, MRPS31P5, MRPS33, MRPS34, MRPS35, MRPS6, MRPS9, MRRF, MRS2, MRTFA, MRTFB, MRTO4, MS4A14, MSANTD2, MSANTD2-AS1, MSANTD4, MSC, MSC-AS1, MSH2, MSH3, MSH5, MSH5-SAPCD1, MSH6, MSL1, MSL2,
MSL3, MSMO1, MSRA, MSRB1, MSRB2, MST1, MST1L, MSTO1, MSX1, MSX2, MT1A, MT1X, MT2A, MTA1, MTA2, MTAP, MTARC1, MTARC2, MTBP, MTCH1, MTCH2, MTCL1, MTCL2, MTCO3P12, MTCP1,
MTDH, MTERF1, MTERF2, MTERF3, MTERF4, MTF1, MTF2, MTFMT, MTFP1, MTFR1, MTFR1L, MTFR2, MTG1, MTG2, MTHFD1, MTHFD1L, MTHFD2, MTHFD2L, MTHFR, MTHFS, MTHFSD, MTIF2, MTIF3, MTLN, MTM1,
MTMR12, MTMR14, MTMR2, MTMR3, MTMR4, MTMR9, MTMR9LP, MTNAP1, MTO1, MTOR, MTPAP, MTPN, MTR, MTRES1, MTREX, MTRF1, MTRF1L, MTRFR, MTRR, MTSS1, MTSS2, MTTP, MTURN, MTUS1, MTUS1-DT,
MTX1, MTX2, MTX3, MUC1, MUC12-AS1, MUL1, MUS81, MUTYH, MVB12A, MVB12B, MVD, MVK, MVP, MX1, MXD1, MXD3, MXD4, MXI1, MXRA7, MXRA8, MYADM, MYBL1, MYBL2, MYBPC1, MYC,
MYCBP, MYCBP2, MYCBP2-AS1, MYCL, MYD88, MYDGF, MYG1, MYH10, MYH14, MYH15, MYH9, MYH9-DT, MYL11, MYL12-AS1, MYL12A, MYL12B, MYL5, MYL6, MYL6B, MYL6B-AS1, MYLIP, MYLK, MYMX, MYNN, MYO10,
MYO15A, MYO15B, MYO18A, MYO19, MYO1B, MYO1B-AS1, MYO1C, MYO1D, MYO1E, MYO1F, MYO5A, MYO5C, MYO6, MYO7A, MYO9A, MYO9B, MYOCD, MYOF, MYOM3, MYORG, MYPOP, MYSM1, MZF1, MZT1, MZT2A,
MZT2B, N4BP1, N4BP2, N4BP2L1, NAA10, NAA15, NAA20, NAA30, NAA35, NAA38, NAA40, NAA50, NAA50P2, NAA60, NAA80, NAAA, NAALADL2, NAB1, NAB2, NABP1, NABP2, NACA, NACC1, NACC2, NADK2,
NADSYN1, NAE1, NAF1, NAGA, NAGK, NAGLU, NAGPA, NAIF1, NALT1, NAMPT, NAMPT-AS1, NANOS1, NANOS3, NANS, NAP1L1, NAP1L2, NAP1L3, NAP1L4, NAPA, NAPB, NAPEPLD, NAPG, NAPRT, NARF, NARF-AS2,
NARS1, NARS2, NASP, NAT1, NAT14, NAT9, NAV2, NAXD, NAXE, NBAS, NBDY, NBEAL1, NBEAL2, NBN, NBPF1, NBPF11, NBPF12, NBPF15, NBPF19, NBPF25P, NBR1, NBR2, NCAPD2, NCAPD3, NCAPG,
NCAPG2, NCAPH, NCAPH2, NCBP1, NCBP2, NCBP2AS2, NCBP3, NCDN, NCEH1, NCK1, NCK1-DT, NCKAP1, NCKAP5L, NCLN, NCOA1, NCOA2, NCOA3, NCOA4, NCOA5, NCOA6, NCOA7, NCOR1, NCOR2, NCR3LG1, NCSTN,
NDC1, NDC80, NDE1, NDEL1, NDFIP2, NDFIP2-AS1, NDOR1, NDRG1, NDRG2, NDRG4, NDST1, NDST2, NDUFA10, NDUFA11, NDUFA12, NDUFA2, NDUFA3, NDUFA5, NDUFA6, NDUFA6-DT, NDUFA7, NDUFA8, NDUFAF1, NDUFAF2, NDUFAF3,
NDUFAF5, NDUFAF6, NDUFAF7, NDUFAF8, NDUFB1, NDUFB10, NDUFB11, NDUFB2, NDUFB2-AS1, NDUFB3, NDUFB5, NDUFB6, NDUFB7, NDUFB8, NDUFB9, NDUFC1, NDUFC2, NDUFC2-KCTD14, NDUFS1, NDUFS2, NDUFS3, NDUFS6, NDUFS7, NDUFS8, NDUFV1,
NDUFV1-DT, NDUFV2, NDUFV2-AS1, NDUFV3, NEAT1, NECAB3, NECAP1, NECAP2, NECTIN1, NECTIN2, NECTIN3, NEDD1, NEDD4, NEDD4L, NEDD8, NEDD8-MDP1, NEDD9, NEIL1, NEIL2, NEIL3, NEK1, NEK10, NEK11, NEK2, NEK2-DT,
NEK3, NEK6, NEK7, NEK8, NEK9, NELFA, NELFB, NELFCD, NELFE, NEMF, NEMP1, NEMP2, NEMP2-DT, NENF, NEO1, NEPRO-AS1, NES, NET1, NEU1, NEU3, NEURL1B, NEURL2, NEURL3, NEURL4, NEUROD4,
NEXN, NF1, NF2, NFASC, NFAT5, NFATC1, NFATC2IP, NFATC3, NFATC4, NFE2, NFE2L1, NFE2L1-DT, NFE2L2, NFE2L3, NFIA, NFIB, NFIC, NFIL3, NFIX, NFKB2, NFKBIA, NFKBIB, NFKBID, NFKBIE, NFKBIL1,
NFKBIZ, NFRKB, NFS1, NFX1, NFXL1, NFYA, NFYB, NFYC, NGDN, NGEF, NGLY1, NGRN, NHEJ1, NHERF1, NHERF2, NHLRC2, NHLRC3, NHLRC4, NHP2, NHSL1, NHSL3, NIBAN1, NIBAN2, NIBAN3, NID1,
NID2, NIF3L1, NIN, NINJ1, NIP7, NIPA1, NIPA2, NIPAL1, NIPAL3, NIPSNAP1, NIPSNAP2, NIPSNAP3B, NISCH, NIT1, NIT2, NKAIN1, NKAIN4, NKAP, NKAPD1, NKAPL, NKAPP1, NKD1, NKD2, NKILA, NKIRAS1,
NKIRAS2, NKPD1, NKTR, NKX3-2, NLE1, NLGN1, NLGN2, NLK, NLN, NLRC5, NLRP1, NLRP14, NMB, NMBR, NMD3, NME1, NME1-NME2, NME2, NME3, NME4, NME6, NME9, NMRAL1, NMRAL2P, NMRK1,
NMT1, NMT2, NNMT, NOA1, NOAZFP, NOB1, NOC2L, NOC3L, NOC4L, NOD1, NOL10, NOL11, NOL12, NOL3, NOL6, NOL7, NOL9, NOLC1, NOM1, NONO, NOP10, NOP14, NOP16, NOP2, NOP53,
NOP56, NOP58, NOP9, NOPCHAP1, NORAD, NOSIP, NOTCH1, NOTCH3, NOVA1, NOX5, NOXA1, NPAS1, NPAS2, NPAS3, NPAT, NPC1, NPC2, NPDC1, NPEPPSP1, NPHP1, NPHP3, NPHP3-ACAD11, NPHP3-AS1, NPHP4, NPIPB2,
NPL, NPLOC4, NPM1, NPM3, NPPB, NPR1, NPR3, NPRL3, NPTN, NPW, NQO1, NQO1-DT, NQO2, NQO2-AS1, NR0B2, NR1D1, NR1D2, NR1H2, NR1H3, NR2C1, NR2C2, NR2C2AP, NR2F1, NR2F2, NR2F6,
NR3C2, NR4A1, NR4A2, NR4A3, NR6A1, NRAS, NRAV, NRBF2, NRBP1, NRBP2, NRCAM, NRDC, NRDE2, NREP, NREP-AS1, NRF1, NRG1, NRG2, NRGN, NRIP1, NRL, NRM, NRN1L, NRP1, NRP2,
NRSN2, NRSN2-AS1, NRXN1, NRXN1-DT, NRXN2, NRXN3, NRXN3-AS2, NSA2, NSD2, NSD3, NSDHL, NSFL1C, NSG2, NSL1, NSMAF, NSMCE1, NSMCE1-DT, NSMCE2, NSMCE4A, NSMF, NSUN2, NSUN3, NSUN4, NSUN5, NSUN6,
NT5C, NT5C3B, NT5DC1, NT5DC2, NT5DC3, NT5E, NT5M, NTAN1, NTAQ1, NTHL1, NTM, NTMT1, NTN1, NTNG2, NTPCR, NTRK1, NTSR1, NTSR2, NUAK2, NUB1, NUBP2, NUBPL, NUCB1, NUCB2, NUCKS1,
NUCLEOLIN, NUDC, NUDCD1, NUDCD2, NUDCD3, NUDT1, NUDT11, NUDT15, NUDT16, NUDT16-DT, NUDT16L1, NUDT16L2P, NUDT19, NUDT2, NUDT21, NUDT22, NUDT3, NUDT4, NUDT5, NUDT6, NUDT7, NUDT8, NUDT9, NUF2, NUFIP2,
NUMA1, NUMA1-AS1, NUMBL, NUP107, NUP133, NUP153, NUP155, NUP160, NUP188, NUP214, NUP35, NUP37, NUP42, NUP43, NUP50, NUP50-DT, NUP54, NUP58, NUP62, NUP62CL, NUP88, NUP93, NUP93-DT, NUP98, NUPR1,
NUS1, NUSAP1, NUTF2, NUTM1, NUTM2B-AS1, NVL, NXF1, NXN, NXPE3, NXPH4, NXT1, NXT2, NYAP1, NYAP2, OAF, OARD1, OAS1, OAS3, OASL, OAT, OAZ1, OAZ2, OAZ3, OBI1, OBI1-AS1,
OBSCN-AS1, OBSL1, OCA2, OCEL1, OCIAD1, OCIAD2, ODAD1, ODAD3, ODAD4, ODC1, ODF2, ODF2L, OFD1, OGA, OGDH, OGDHL, OGFOD1, OGFOD2, OGFOD3, OGFR, OGG1, OIP5, OIP5-AS1, OLA1, OLFM1,
OLFM2, OLFML3, OLMALINC, OLR1, OMA1, ONECUT2, OPA1, OPA3, OPHN1, OPLAH, OPN3, OPRL1, OPRM1, OPTN, OR7E14P, ORAI1, ORAI2, ORAI3, ORC1, ORC2, ORC3, ORC4, ORC5, ORC6, ORMDL1,
ORMDL2, ORMDL3, OS9, OSBP, OSBP2, OSBPL10, OSBPL11, OSBPL1A, OSBPL3, OSBPL6, OSBPL8, OSBPL9, OSCAR, OSCP1, OSER1, OSER1-DT, OSGEP, OSGIN1, OSGIN2, OSMR, OSR2, OSTC, OSTF1, OSTM1, OTOP2,
OTUB1, OTUB2, OTUD1, OTUD3, OTUD4, OTUD5, OTUD6B, OTUD6B-AS1, OTUD7A, OTUD7B, OTULIN, OTULIN-DT, OTULINL, OTX1, OVCA2, OXLD1, OXNAD1, OXR1, OXSM, OXSR1, P2RX6, P2RX7, P2RY2, P3H1, P3H3,
P3H4, P4HA1, P4HA2, P4HA3, P4HB, P4HTM, PA2G4, PAAF1, PABIR1, PABIR2, PABIR3, PABPC1, PABPC1L, PABPC4, PABPC5, PABPN1, PACRG-AS1, PACRGL, PACSIN2, PADI2, PAF1, PAFAH1B1, PAFAH1B2, PAFAH1B3, PAFAH2,
PAG1, PAH, PAICS, PAIP1, PAIP2, PAIP2B, PAK1, PAK1IP1, PAK4, PALB2, PALLD, PALM, PALM2, PALM2AKAP2, PALMD, PALS1, PALS2, PAM16, PAN2, PANK1, PANK1-AS1, PANK2, PANK3, PANO1, PANX1,
PAPOLA, PAPOLG, PAPPA, PAPSS1, PAPSS2, PAQR3, PAQR4, PAQR5, PAQR5-DT, PAQR8, PAQR9, PAQR9-AS1, PARAIL, PARD3, PARD6A, PARD6B, PARD6G, PARD6G-AS1, PARG, PARGP1, PARK7, PARL, PARN, PARP1, PARP10,
PARP11, PARP12, PARP16, PARP2, PARP3, PARP4, PARP6, PARP9, PARPBP, PARS2, PARVA, PARVB, PARVG, PASK, PATJ, PATL1, PATL1-DT, PATZ1, PAWR, PAX9, PAXBP1, PAXBP1-AS1, PAXIP1, PAXIP1-DT, PBDC1,
PBK, PBRM1, PBX1, PBX2, PBX4, PBXIP1, PC, PCAT7, PCBD1, PCBD2, PCBP1, PCBP1-AS1, PCBP2, PCBP3, PCBP4, PCCA, PCCB, PCDH10, PCDH10-DT, PCDH18, PCDH9, PCDHB13, PCDHGC3, PCDHGC4, PCED1A,
PCED1B, PCF11, PCGF2, PCGF3, PCGF3-AS1, PCGF5, PCID2, PCIF1, PCK1, PCK2, PCLAF, PCLO, PCM1, PCMTD1, PCMTD2, PCNA, PCNP, PCNT, PCNX2, PCNX3, PCNX4, PCNX4-DT, PCOLCE, PCOLCE2, PCOTH,
PCP4L1, PCSK1, PCSK4, PCSK6, PCSK7, PCSK9, PCTP, PCYOX1L, PCYT2, PDAP1, PDCD1, PDCD10, PDCD11, PDCD2, PDCD2L, PDCD5, PDCD6, PDCD6IP, PDCD6IPP2, PDCD7, PDCL, PDCL3, PDE11A, PDE1B, PDE2A,
PDE2A-AS1, PDE3A, PDE3B, PDE4A, PDE4C, PDE4D, PDE4D-AS1, PDE4DIP, PDE4DIPP6, PDE6D, PDE7A, PDE7B, PDE8A, PDF, PDGFA, PDGFC, PDGFRB, PDHA1, PDHB, PDHX, PDIA3, PDIA4, PDIA6, PDIK1L, PDK1,
PDK2, PDK3, PDK4, PDLIM2, PDLIM4, PDLIM5, PDLIM7, PDP1, PDP2, PDPK1, PDPR, PDPR2P, PDRG1, PDS5A, PDSS1, PDSS2, PDXDC1, PDXDC2P, PDXDC2P-NPIPB14P, PDXK, PDXP, PDXP-DT, PDZD11, PDZD2, PDZD7,
PDZD8, PDZK1IP1, PDZRN3, PEAK1, PEAK3, PEBP1, PEBP4, PECR, PEDS1, PEDS1-UBE2V1, PEF1, PELI1, PELI2, PELI3, PELO, PELO-AS1, PELP1, PELP1-DT, PEMT, PEPD, PER1, PER2, PER3, PES1, PET100,
PET117, PEX1, PEX10, PEX11A, PEX11B, PEX11G, PEX12, PEX13, PEX14, PEX16, PEX19, PEX2, PEX26, PEX3, PEX5, PEX5L, PEX6, PEX7, PFAS, PFDN1, PFDN2, PFDN4, PFDN5, PFDN6, PFKFB2,
PFKFB3, PFKFB3-AS1, PFKFB4, PFKL, PFKM, PFKP, PFN1, PFN2, PFN4, PGAM1, PGAM5, PGAP1, PGAP2, PGAP3, PGAP4, PGBD2, PGBD4, PGBD5, PGD, PGF, PGGT1B, PGK1, PGK2, PGLS, PGLS-DT,
PGLYRP2, PGM1, PGM2, PGM2L1, PGM3, PGM5P2, PGP, PGPEP1, PGRMC1, PGRMC2, PGS1, PHACTR2, PHACTR4, PHAF1, PHB2, PHC1, PHC2, PHC3, PHETA1, PHETA2, PHF1, PHF11, PHF12, PHF13, PHF14,
PHF19, PHF2, PHF20, PHF20L1, PHF23, PHF3, PHF5A, PHF6, PHF7, PHF8, PHGDH, PHKA1, PHKA2, PHKG2, PHLDA1, PHLDA2, PHLDA3, PHLDB1, PHLPP1, PHOSPHO1, PHOSPHO2, PHPT1, PHRF1, PHTF1, PHTF2,
PHYH, PHYKPL, PI3, PI4K2A, PI4K2B, PI4KA, PI4KB, PIAS1, PIAS3, PIAS4, PIBF1, PICALM, PICART1, PICK1, PIDD1, PIERCE1, PIERCE2, PIEZO1, PIF1, PIGA, PIGB, PIGBOS1, PIGC, PIGF, PIGG,
PIGH, PIGK, PIGL, PIGM, PIGN, PIGO, PIGO-AS1, PIGP, PIGQ, PIGS, PIGT, PIGU, PIGV, PIGW, PIGX, PIH1D1, PIH1D2, PIK3C2A, PIK3C3, PIK3CA, PIK3CA-DT, PIK3CB, PIK3CD, PIK3CD-AS2, PIK3IP1,
PIK3R1, PIK3R2, PIK3R3, PIK3R4, PIKFYVE, PILRA, PIM1, PIM2, PIM3, PIMREG, PIN1, PIN1-DT, PIN4, PINK1, PINLYP, PINX1, PIP4K2B, PIP4K2C, PIP4P1, PIP4P2, PIP5K1A, PIP5K1B, PIP5K1C, PIP5KL1, PIPOX,
PIR, PISD, PITHD1, PITPNA, PITPNA-AS1, PITPNC1, PITPNM1, PITRM1, PITX2, PITX3, PIWIL2, PIWIL4, PJA1, PJA2, PJVK, PKD1, PKD1L1-AS1, PKD1L2, PKD1P6, PKD2, PKDCC, PKIA, PKIB, PKIG, PKLR,
PKM, PKMYT1, PKN1, PKN2, PKN2-AS1, PKN3, PKNOX1, PKP2, PKP3, PKP4, PLA2G12A, PLA2G15, PLA2G2A, PLA2G3, PLA2G4A, PLA2G4C, PLA2G4E-AS1, PLA2G6, PLAA, PLAAT3, PLAAT5, PLAC9, PLAG1, PLAGL1, PLAGL2,
PLAT, PLAUR, PLBD1, PLBD2, PLCB2, PLCB3, PLCD1, PLCD3, PLCD4, PLCE1, PLCG1, PLCG1-AS1, PLCH1, PLCL1, PLCXD1, PLCXD2, PLD1, PLD2, PLD3, PLD6, PLEC, PLEKHA2, PLEKHA3, PLEKHA4, PLEKHA7,
PLEKHA8, PLEKHA8P1, PLEKHB1, PLEKHB2, PLEKHF1, PLEKHF2, PLEKHG2, PLEKHG3, PLEKHG4, PLEKHG5, PLEKHG6, PLEKHH1, PLEKHH2, PLEKHH3, PLEKHJ1, PLEKHM1, PLEKHM1P1, PLEKHM2, PLEKHM3, PLEKHO1, PLEKHO2, PLIN1, PLIN2, PLIN3, PLIN4,
PLIN5, PLK1, PLK2, PLK3, PLK4, PLLP, PLOD1, PLOD2, PLOD3, PLPBP, PLPP1, PLPP2, PLPP3, PLPP4, PLPP6, PLPPR2, PLPPR4, PLRG1, PLS1, PLS3, PLSCR1, PLSCR3, PLSCR4, PLTP, PLXDC1,
PLXNA3, PLXNA4, PLXNC1, PLXND1, PM20D1, PMAIP1, PMEL, PMEPA1, PMF1, PMF1-BGLAP, PML, PMM1, PMP22, PMPCA, PMPCB, PMS1, PMS2, PMS2CL, PMS2P3, PMS2P4, PMVK, PNISR, PNKD, PNKP, PNMA1,
PNMA8A, PNN, PNN-AS1, PNO1, PNP, PNPLA2, PNPLA3, PNPLA4, PNPLA6, PNPLA7, PNPLA8, PNPO, PNPT1, PNRC1, PNRC1-DT, PNRC2, POC1B-GALNT4, POC5, PODNL1, PODXL2, POFUT1, POFUT2, POFUT3, POFUT4, POGK,
POGLUT1, POGLUT3, POGZ, POLA1, POLA2, POLB, POLD1, POLD2, POLD3, POLD4, POLDIP2, POLDIP3, POLE, POLE2, POLE3, POLE4, POLG2, POLH, POLI, POLK, POLL, POLM, POLN, POLQ, POLR1A,
POLR1B, POLR1C, POLR1E, POLR1F, POLR1G, POLR1H, POLR1HASP, POLR2B, POLR2C, POLR2D, POLR2E, POLR2G, POLR2H, POLR2I, POLR2J, POLR2J4, POLR2K, POLR2M, POLR3A, POLR3B, POLR3C, POLR3D, POLR3E, POLR3F, POLR3G,
POLR3GL, POLR3H, POLR3K, POLRMT, POM121, POM121C, POMGNT1, POMP, POMT1, POMT2, POP1, POP4, POP5, POP7, POPDC1, POPDC1-AS1, POR, PORCN, PORCN-DT, POT1, POTEF, POU2AF1, POU2F1, POU2F2, POU3F1,
POU3F2, POU4F1, POU5F1, POU6F1, PPA1, PPAN, PPAN-P2RY11, PPARA, PPARD, PPARG, PPARGC1A, PPARGC1B, PPAT, PPCDC, PPCS, PPDPF, PPEF1, PPFIA1, PPFIA3, PPFIA4, PPFIBP1, PPFIBP2, PPHLN1, PPIA, PPIAP46,
PPIAP68, PPIB, PPIC, PPID, PPIE, PPIEL, PPIF, PPIG, PPIH, PPIL1, PPIL2, PPIL3, PPIL4, PPIL6, PPIP5K2, PPL, PPM1A, PPM1B, PPM1D, PPM1F, PPM1G, PPM1H, PPM1J, PPM1K, PPM1K-DT,
PPM1L, PPM1M, PPM1N, PPME1, PPOX, PPP1CA, PPP1CC, PPP1R10, PPP1R11, PPP1R12A, PPP1R12B, PPP1R12C, PPP1R13B, PPP1R13B-DT, PPP1R13L, PPP1R14A, PPP1R14B, PPP1R14B-AS1, PPP1R15A, PPP1R15B, PPP1R16A, PPP1R18, PPP1R1B, PPP1R2, PPP1R21,
PPP1R26-AS1, PPP1R35, PPP1R35-AS1, PPP1R37, PPP1R3B, PPP1R3C, PPP1R3D, PPP1R3E, PPP1R3F, PPP1R7, PPP1R8, PPP1R9A, PPP1R9B, PPP2CA, PPP2CB, PPP2R1A, PPP2R1B, PPP2R2B, PPP2R2D, PPP2R3A, PPP2R3C, PPP2R5A, PPP2R5B, PPP2R5C, PPP2R5D,
PPP2R5E, PPP3CA, PPP3CA-DT, PPP3CB, PPP3CB-AS1, PPP3R1, PPP4R1, PPP4R2, PPP4R3A, PPP4R3B, PPP4R3B-DT, PPP5D1P, PPP6C, PPP6R1, PPP6R2, PPP6R3, PPT1, PPT2, PPTC7, PPWD1, PQBP1, PRADC1, PRAF2, PRC1, PRCD,
PRCP, PRDM1, PRDM10, PRDM10-DT, PRDM11, PRDM15, PRDM2, PRDM4, PRDM5, PRDM8, PRDX1, PRDX2, PRDX3, PRDX5, PRDX6, PREB, PRECSIT, PRELID1, PRELID2, PRELID3A, PRELID3B, PREP, PREPL, PREX1, PRH1,
PRH1-PRR4, PRICKLE1, PRICKLE2, PRICKLE3, PRIM1, PRIM2, PRIMPOL, PRKAA1, PRKAB1, PRKAB1-AS1, PRKAB2, PRKACA, PRKACB, PRKAG1, PRKAG2, PRKAR2A, PRKAR2A-AS1, PRKCD, PRKCE, PRKCG, PRKCI, PRKCSH, PRKCZ, PRKD1, PRKD2,
PRKDC, PRKG1-AS1, PRKRA, PRKRIP1, PRKY, PRLHR, PRLR, PRMT1, PRMT2IP, PRMT5, PRMT5-DT, PRMT7, PRMT9, PRND, PRO1804, PROC, PROCA1, PROCR, PRORP, PRORSD1P, PROS1, PROSER1, PROSER2-AS1, PROSER3, PROX1,
PROX1-AS1, PRP4K, PRPF18, PRPF3, PRPF31, PRPF38A, PRPF38B, PRPF39, PRPF39-DT, PRPF4, PRPF40A, PRPF40B, PRPF6, PRPF8, PRPH, PRPS1, PRPS2, PRPSAP1, PRPSAP2, PRR11, PRR13, PRR14, PRR14L, PRR18, PRR29,
PRR3, PRR36, PRR4, PRR5, PRR5-ARHGAP8, PRR5L, PRR7, PRRC1, PRRC2A, PRRC2B, PRRG2, PRRG3, PRRT1, PRRT1B, PRRT2, PRRX2, PRSS23, PRSS27, PRTFDC1, PRTG, PRUNE1, PRUNE2, PRXL2A, PRXL2B, PRXL2C,
PSAP, PSAT1, PSCA, PSD3, PSEN1, PSEN2, PSENEN, PSIP1, PSKH1, PSKH2, PSMA1, PSMA2, PSMA3, PSMA3-AS1, PSMA4, PSMA5, PSMA6, PSMA7, PSMB1, PSMB10, PSMB3, PSMB5, PSMB6, PSMB7, PSMB8,
PSMB9, PSMC1, PSMC2, PSMC3IP, PSMC4, PSMC5, PSMC6, PSMD1, PSMD10, PSMD11, PSMD12, PSMD13, PSMD14, PSMD14-DT, PSMD2, PSMD3, PSMD4, PSMD5, PSMD6, PSMD7, PSMD7-DT, PSMD8, PSMD9, PSME1, PSME2,
PSME3, PSME3IP1, PSME4, PSMF1, PSMG1, PSMG2, PSMG3, PSMG3-AS1, PSMG4, PSORS1C1, PSPC1, PSPH, PSRC1, PSTK, PTAR1, PTBP1, PTBP2, PTBP3, PTCD1, PTCD2, PTCD3, PTCH1, PTCH2, PTDSS1, PTDSS2,
PTEN, PTER, PTGDR2, PTGDS, PTGER2, PTGER3, PTGER4, PTGES, PTGES2, PTGES2-DT, PTGES3, PTGES3L, PTGES3L-AARSD1, PTGFR, PTGR2, PTGR3, PTGS1, PTGS2, PTH1R, PTK2, PTK2B, PTK7, PTMA, PTMS, PTOV1,
PTOV1-AS1, PTP4A1, PTP4A2, PTPA, PTPDC1, PTPMT1, PTPN1, PTPN11, PTPN12, PTPN13, PTPN18, PTPN2, PTPN21, PTPN23, PTPN23-DT, PTPN4, PTPN9, PTPRA, PTPRG, PTPRG-AS1, PTPRH, PTPRK, PTPRM, PTPRN, PTPRS,
PTPRU, PTRH1, PTRH2, PTRHD1, PTS, PTTG1, PTTG1IP, PUF60, PUM2, PUM3, PURA, PURB, PURG, PUS1, PUS10, PUS7, PUS7L, PUSL1, PWP1, PWP2, PWWP2A, PWWP3A, PXDC1, PXMP2, PXMP4,
PXN, PXN-AS1, PXT1, PYCR1, PYCR2, PYCR3, PYGL, PYGM, PYGO1, PYGO2, PYM1, PYROXD2, PYURF, QARS1, QDPR, QKI, QNG1, QPCTL, QRICH1, QRSL1, QSER1, QSOX1, QSOX2, QTGAL, QTMAN,
QTRT2, R3HCC1L, R3HDM1, R3HDM2, R3HDM2-DT, R3HDM4, RAB11A, RAB11B, RAB11B-AS1, RAB11FIP1, RAB11FIP2, RAB11FIP3, RAB11FIP4, RAB11FIP5, RAB12, RAB13, RAB14, RAB18, RAB1A, RAB1B, RAB20, RAB21, RAB22A, RAB23, RAB24,
RAB26, RAB27A, RAB27B, RAB28, RAB29, RAB2A, RAB2B, RAB30, RAB30-DT, RAB31, RAB33B, RAB33B-AS1, RAB35, RAB35-AS1, RAB37, RAB39A, RAB3A, RAB3B, RAB3C, RAB3D, RAB3GAP1, RAB3GAP2, RAB3IL1, RAB3IP, RAB3IP-DT,
RAB40B, RAB40C, RAB42, RAB43, RAB4B, RAB5A, RAB5B, RAB5C, RAB5IF, RAB6A, RAB7A, RAB7B, RAB8A, RAB8B, RAB9A, RAB9B, RABAC1, RABEP1, RABEP2, RABEPK, RABGAP1, RABGAP1L, RABGAP1L-DT, RABGEF1, RABGGTA,
RABGGTB, RABL2A, RABL3, RABL6, RAC1, RAC2, RAC3, RACGAP1, RACK1, RAD1, RAD17, RAD18, RAD21, RAD21-AS1, RAD21L1, RAD23A, RAD23B, RAD50, RAD51, RAD51-AS1, RAD51AP1, RAD51AP2, RAD51B, RAD51C, RAD51D,
RAD52, RAD54L, RAD9A, RAD9B, RADIL, RADX, RAE1, RAET1E-AS1, RAET1G, RAET1K, RAF1, RAI1, RAI14, RALA, RALB, RALBP1, RALGAPA1, RALGAPA2, RALGAPB, RALGDS, RALGPS1, RALGPS2, RALY, RAMAC, RAN,
RANBP1, RANBP10, RANBP17, RANBP3, RANBP3-DT, RANBP6, RANBP9, RANGAP1, RANGRF, RAP1A, RAP1B, RAP1GAP, RAP1GDS1, RAP2A, RAP2B, RAP2C, RAP2C-AS1, RAPGEF2, RAPGEF3, RAPGEF6, RAPGEFL1, RAPH1, RARA, RARRES1, RARS1,
RARS2, RASA1, RASA2, RASAL2, RASAL2-AS1, RASD1, RASGEF1B, RASGRF1, RASGRF2, RASGRP4, RASIP1, RASL11A, RASSF1, RASSF1-AS1, RASSF2, RASSF3, RASSF3-AS1, RASSF4, RASSF5, RASSF7, RAVER1, RAVER2, RB1, RB1CC1, RBAKDN,
RBBP4, RBBP5, RBBP6, RBBP7, RBBP9, RBCK1, RBFA, RBFADN, RBFOX2, RBIS, RBKS, RBL1, RBL2, RBM10, RBM11P1, RBM12, RBM12B, RBM12B-DT, RBM14, RBM14-RBM4, RBM15, RBM15-AS1, RBM15B, RBM17, RBM18,
RBM19, RBM23, RBM25, RBM26, RBM26-AS1, RBM27, RBM27-POU4F3, RBM28, RBM3, RBM33, RBM33-DT, RBM34, RBM39, RBM4, RBM42, RBM43, RBM45, RBM47, RBM48, RBM4B, RBM5, RBM6, RBM7, RBM8A, RBMS1,
RBMS3, RBMS3-AS3, RBMX, RBMX2, RBMXL1, RBP1, RBP4, RBPJ, RBPMS, RBSN, RBX1, RC3H1, RC3H1-DT, RC3H2, RCAN1, RCAN3, RCBTB2, RCC1, RCC1L, RCC2, RCCD1, RCHY1, RCL1, RCN1, RCN2,
RCN3, RCOR1, RCOR2, RCOR3, RDH10, RDH11, RDH13, RDH14, RDH5, RDM1, RDM1P5, RDX, RECK, RECQL5, REEP4, REEP5, REEP6, REL, REL-DT, RELA, RELB, RELCH, RELL1, RELL2, RELT,
RENBP, REPIN1, REPS1, REPS2, RER1, RERE, RESF1, RESP18, REST, RET, RETREG1, RETREG2, RETREG3, RETSAT, REV1, REV3L, REX1BD, REXO2, REXO4, REXO5, RFC2, RFC4, RFC5, RFESD, RFFL,
RFK, RFT1, RFTN2, RFWD3, RFX1, RFX2, RFX3, RFX4, RFXANK, RFXAP, RGCC, RGL1, RGL2, RGMA, RGMB, RGMB-AS1, RGN, RGP1, RGPD8, RGS10, RGS12, RGS14, RGS16, RGS17, RGS19,
RGS2, RGS20, RGS3, RGS5, RGS9BP, RHBDD1, RHBDD2, RHBDD3, RHBDF1, RHBDF2, RHBDL2, RHBG, RHCE, RHEB, RHEBL1, RHOA, RHOB, RHOBTB2, RHOBTB3, RHOC, RHOD, RHOF, RHOG, RHOQ, RHOU,
RHOV, RHOXF1P1, RHPN1, RHPN1-AS1, RHPN2, RIBC1, RIC1, RIC8A, RIC8B, RICTOR, RIDA, RIF1, RIGI, RILP, RILPL1, RILPL2, RIMKLB, RIMOC1, RIMS3, RIN1, RING1, RINT1, RIOK1, RIOK2, RIOK3,
RIOX1, RIPK1, RIPK2, RIPOR1, RIT1, RITA1, RLF, RLIG1, RLIM, RLIMP1, RLN1, RMC1, RMDN1, RMDN2, RMDN3, RMI1, RMI2, RMND1, RMND5A, RMND5B, RMP24, RMP64, RMRP, RN7SK, RN7SKP114,
RN7SKP134, RN7SKP14, RN7SKP175, RN7SKP92, RN7SL1, RN7SL2, RN7SL3, RN7SL346P, RN7SL521P, RN7SL525P, RN7SL688P, RN7SL736P, RN7SL832P, RN7SL87P, RNA5SP135, RNA5SP140, RNA5SP146, RNA5SP152, RNA5SP155, RNA5SP18, RNA5SP21, RNA5SP242, RNA5SP243, RNA5SP283, RNA5SP31,
RNA5SP456, RNA5SP60, RNASE11, RNASE2, RNASE4, RNASEH1, RNASEH1-DT, RNASEH2A, RNASEH2B, RNASEH2C, RNASEK, RNASEK-C17orf49, RNASEL, RNASET2, RND1, RND2, RND3, RNF103, RNF103-CHMP3, RNF11, RNF111, RNF113A, RNF114, RNF115, RNF121,
RNF122, RNF123, RNF126, RNF128, RNF13, RNF130, RNF135, RNF138, RNF14, RNF144B, RNF145, RNF146, RNF149, RNF152, RNF157, RNF157-AS1, RNF166, RNF167, RNF168, RNF169, RNF170, RNF181, RNF185, RNF187, RNF19A,
RNF19B, RNF2, RNF20, RNF207, RNF212, RNF213, RNF213-AS1, RNF214, RNF215, RNF216, RNF216P1, RNF217, RNF220, RNF227, RNF24, RNF25, RNF26, RNF31, RNF32, RNF32-DT, RNF34, RNF38, RNF4, RNF40, RNF41,
RNF43, RNF44, RNF5, RNF6, RNF7, RNF8, RNFT1, RNFT1-DT, RNFT2, RNGTT, RNH1, RNMT, RNPC3, RNPC3-DT, RNPEP, RNPS1, RNU1-1, RNU1-103P, RNU1-136P, RNU1-2, RNU1-38P, RNU11, RNU12, RNU2-10P, RNU2-17P,
RNU2-2, RNU2-37P, RNU2-63P, RNU4-1, RNU4-2, RNU4-41P, RNU4ATAC, RNU4ATAC11P, RNU5A-1, RNU5B-1, RNU5D-1, RNU5E-1, RNU5E-4P, RNU5E-6P, RNU5F-1, RNU6-1230P, RNU6-1232P, RNU6-2, RNU6-270P, RNU6-323P, RNU6-378P, RNU6-430P, RNU6-431P, RNU6-466P, RNU6-563P,
RNU6-7, RNU6-8, RNU6-9, RNU6-92P, RNU6-992P, RNU6-993P, RNU6ATAC, RNU7-1, RNU7-148P, RNU7-194P, RNU7-27P, RNVU1-14, RNVU1-15, RNVU1-19, RNVU1-2, RNVU1-21, RNVU1-23, RNVU1-26, RNVU1-28, RNVU1-2A, RNVU1-3, RNVU1-31, RNVU1-34, RNVU1-4, RNVU1-6,
RNVU1-7, RNY1P9, RNY3, RO60, ROBO1, ROBO3, ROCK1, ROCK1P1, ROCK2, ROGDI, ROM1, ROMO1, ROPN1L, ROR1, RORA-AS1, RORB, RORC, RP2, RP9, RP9P, RPA1, RPA2, RPA3, RPAIN, RPAP1,
RPAP3, RPE, RPF2, RPGR, RPGRIP1L, RPH3A, RPH3AL, RPIA, RPL10, RPL10A, RPL10P15, RPL11, RPL12, RPL13, RPL13A, RPL13P5, RPL14, RPL15, RPL17, RPL17-C18orf32, RPL18, RPL18A, RPL19, RPL21, RPL21P18,
RPL22, RPL22L1, RPL23, RPL23A, RPL23AP21, RPL23AP7, RPL23AP79, RPL24, RPL26, RPL26L1, RPL26L1-AS1, RPL27, RPL27A, RPL28, RPL29, RPL3, RPL30, RPL31, RPL31P28, RPL32, RPL32P3, RPL34, RPL34-DT, RPL35, RPL35A,
RPL36, RPL36A, RPL36A-HNRNPH2, RPL36AL, RPL37, RPL37A, RPL37A-DT, RPL38, RPL39, RPL39L, RPL4, RPL41, RPL4P4, RPL5, RPL6, RPL7, RPL7A, RPL7L1, RPL8, RPL9, RPLP0, RPLP1, RPLP2, RPN1, RPN2,
RPP14, RPP21, RPP25L, RPP30, RPP38, RPP40, RPPH1, RPRD1A, RPRD1B, RPRD2, RPRML, RPS10, RPS10-NUDT3, RPS11, RPS12, RPS13, RPS13P8, RPS14, RPS15, RPS15P1, RPS16, RPS17, RPS17P6, RPS18, RPS19,
RPS19BP1, RPS2, RPS20, RPS20P28, RPS20P29, RPS21, RPS21-DT, RPS23, RPS24, RPS25, RPS26, RPS27, RPS27A, RPS27AP6, RPS27L, RPS28, RPS29, RPS2P46, RPS3, RPS3A, RPS3AP47, RPS4X, RPS4XP16, RPS4Y1, RPS5,
RPS6, RPS6KA1, RPS6KA2, RPS6KA3, RPS6KA5, RPS6KB1, RPS6KB2, RPS6KC1, RPS7, RPS8, RPSA, RPSAP31, RPSAP46, RPUSD1, RPUSD2, RPUSD3, RPUSD4, RRAGA, RRAGB, RRAGC, RRAGC-DT, RRAS, RRAS2, RRBP1, RREB1,
RRM1, RRM2, RRM2B, RRN3, RRN3P1, RRP1, RRP12, RRP15, RRP36, RRP7A, RRP7BP, RRP8, RRP9, RRS1, RSAD1, RSBN1, RSBN1L, RSF1, RSL1D1, RSL24D1, RSPH1, RSPH1-DT, RSPH3, RSPH4A, RSPO1,
RSPO2, RSPRY1, RSRC2, RSRP1, RSU1, RTBDN, RTEL1, RTEL1-TNFRSF6B, RTF1, RTF2, RTKN, RTKN2, RTL10, RTL5, RTL6, RTL8A, RTL8B, RTL8C, RTN2, RTN3, RTN4, RTN4IP1, RTN4R, RTN4RL1, RTRAF,
RTTN, RUBCN, RUFY1, RUFY2, RUFY3, RUMY1, RUMY2, RUNDC1, RUNDC3A, RUNDC3B, RUNX1T1, RUNX2, RUSC1, RUSC1-AS1, RUSC2, RUSF1, RUSF1-DT, RUVBL1, RUVBL1-AS1, RUVBL2, RWDD1, RWDD2A, RWDD2B, RWDD3, RWDD3-DT,
RWDD4, RXFP3, RXRA, RXRB, RXYLT1, RYK, RYR2, S100A1, S100A10, S100A11, S100A13, S100A16, S100A2, S100A4, S100B, S100PBP, S1PR1, SAAL1, SAC3D1, SACK1D, SACK1G, SACK1H, SACM1L, SACS, SAE1,
SAFB, SAFB2, SALL1, SALL2, SAMD11, SAMD14, SAMD3, SAMD4A, SAMD4B, SAMD8, SAMD9, SAMHD1, SAMM50, SAMMSON, SAMTOR, SANBR, SAP130, SAP18, SAP30, SAP30-DT, SAP30BP, SAP30L, SAP30L-AS1, SAPCD2, SAR1A,
SAR1B, SARAF, SARDH, SARM1, SARNP, SARS1, SARS2, SART3, SASS6, SAT1, SAT1-DT, SAT2, SATB2, SAXO1, SAXO2, SAXO3, SAXO5, SAXO6, SBDS, SBDSP1, SBF1, SBF2, SBF2-AS1, SBK2, SBNO1,
SBNO1-AS1, SBNO2, SC5D, SCAANT1, SCAF1, SCAF11, SCAF4, SCAF8, SCAI, SCAMP2, SCAMP3, SCAMP4, SCAMP5, SCAND1, SCAP, SCAPER, SCARA5, SCARB1, SCARB2, SCARF2, SCARNA16, SCARNA17, SCARNA2, SCCPDH, SCD,
SCFD1, SCFD2, SCG2, SCG3, SCGB2B2, SCGN, SCIN, SCLT1, SCLY, SCMH1, SCMH1-DT, SCN1B, SCN2A, SCN4A, SCN4B, SCN5A, SCN7A, SCN8A, SCN9A, SCNN1A, SCO1, SCO2, SCOC, SCP2, SCPEP1,
SCRIB, SCRN2, SCRN3, SCRT1, SCUBE3, SCYL1, SCYL2, SDAD1, SDAD1P1, SDC1, SDC2, SDC3, SDC4, SDCBP, SDCBP2, SDCBP2-AS1, SDCCAG8, SDE2, SDF2, SDF2L1, SDF4, SDHA, SDHAF1, SDHAF2, SDHAF3,
SDHAF4, SDHAP1, SDHAP2, SDHAP3, SDHAP4, SDHB, SDHC, SDHD, SDK2, SDR39U1, SDS, SDSL, SEC11A, SEC11C, SEC13, SEC14L1, SEC14L2, SEC14L4, SEC14L5, SEC16A, SEC1P, SEC22A, SEC22B, SEC22C, SEC23A,
SEC23A-AS1, SEC23B, SEC23IP, SEC24A, SEC24B, SEC24B-AS1, SEC24C, SEC31A, SEC61A1, SEC61A2, SEC61B, SEC61G, SEC61G-DT, SEC62, SEC63, SECISBP2, SECISBP2L, SECTM1, SEH1L, SEL1L, SEL1L2, SEL1L3, SELENBP1, SELENOF, SELENOH,
SELENOI, SELENOK, SELENON, SELENOO, SELENOOLP, SELENOP, SELENOT, SELENOW, SEM1, SEMA3A, SEMA3B, SEMA3C, SEMA3D, SEMA3G, SEMA4A, SEMA4B, SEMA4C, SEMA4F, SEMA4G, SEMA5A, SEMA6A, SEMA6C, SEMA7A, SENP2, SENP3,
SENP5, SENP6, SENP7, SENP8, SEPHS1, SEPSECS, SEPTIN1, SEPTIN10, SEPTIN11, SEPTIN2, SEPTIN5, SEPTIN7, SEPTIN7-DT, SEPTIN7P13, SEPTIN7P2, SEPTIN8, SEPTIN9, SERBP1, SERF2, SERGEF, SERHL2, SERINC1, SERINC2, SERINC3, SERINC4,
SERINC5, SERP1, SERPINA1, SERPINA11, SERPINA6, SERPINB1, SERPINB2, SERPINB6, SERPINB8, SERPINB9, SERPINE1, SERPINE2, SERPING1, SERPINH1, SERPINI1, SERTAD1, SERTAD2, SERTAD3, SERTAD3-AS1, SESN1, SESN2, SESN3, SESTD1, SET, SETD1A,
SETD1B, SETD2, SETD3, SETD4, SETD5, SETD6, SETD9, SETDB2, SETMAR, SETX, SEZ6, SEZ6L2, SF1, SF3A1, SF3A2, SF3A3, SF3B1, SF3B2, SF3B4, SF3B5, SF3B6, SFI1, SFMBT1, SFN, SFPQ,
SFR1, SFRP1, SFSWAP, SFT2D1, SFT2D3, SFTA1P, SFTPD, SFXN1, SFXN2, SFXN3, SFXN4, SFXN5, SGCB, SGCD, SGF29, SGK1, SGK3, SGMS1, SGMS2, SGO1, SGO2, SGPP1, SGSM1, SGSM2, SGSM3,
SGTA, SGTB, SH2B1, SH2B2, SH2B3, SH2D2A, SH2D3A, SH2D3C, SH2D5, SH2D6, SH2D7, SH3BGR, SH3BGRL, SH3BGRL3, SH3BP1, SH3BP2, SH3BP5, SH3D19, SH3GL1, SH3GL3, SH3GLB1, SH3GLB2, SH3KBP1, SH3RF1, SH3RF2
